Crigler-Najjar syndrome type 2
Homo sapiens, Orphanet rare diseases and associated genes

A form of Crigler Najjar syndrome (CNS), a rare hereditary disorder of bilirubin metabolism, characterized by unconjugated hyperbilirubinemia due to reduced and inducible activity of hepatic UDP-glucuronosyltransferase 1A1. The disorder clinically manifests with neonatal, isolated jaundice with a risk of developing bilirubin encephalopathy later in life due to triggers such as stress or infection.

Identifier: ORPHA:79235
Parent terms: is a Crigler-Najjar syndrome

Associated genes (1):
- UGT1A1 (UDP glucuronosyltransferase family 1 member A1): disease-causing germline mutation(s) (loss of function), PMID:16456422 PMID:17098698
